# Pan leukocyte, Undefined

Organism: Homo sapiens
Source: CellMarker 2.0
Tissue: Undefined
Condition: normal

Marker genes (1):
- PTPRC (protein tyrosine phosphatase receptor type C): reported as CD45; review (PMID 31319228)

Papers: Circulating Hybrid Cells Join the Fray of Circulating Cellular Biomarkers. Cellular and molecular gastroenterology and hepatology 2019 (PMID 31319228)
